FKBP14 (Homo sapiens): relations recorded in curated interaction databases

FKBP14 interacts with A2M (IntAct/BioGRID) [PMID 28514442, 33961781]; ANGPT4 (BioGRID) [PMID 33961781]; ARSK (BioGRID) [PMID 33961781]; ARSL (BioGRID) [PMID 33961781]; AZGP1 (BioGRID) [PMID 33961781]; CATSPERE (BioGRID) [PMID 33961781]; CHRNB4 (BioGRID) [PMID 33961781]; CHST5 (BioGRID) [PMID 33961781]; COL8A2 (BioGRID) [PMID 26186194, 28514442, 33961781]; CST1 (BioGRID) [PMID 33961781]; CST4 (BioGRID) [PMID 33961781]; DEFA5 (IntAct/BioGRID) [PMID 28514442, 33961781]; DEFB136 (BioGRID) [PMID 33961781]; DHH (IntAct/BioGRID) [PMID 28514442, 33961781]; DMBT1 (BioGRID) [PMID 33961781]; EFNA2 (BioGRID) [PMID 33961781]; ELAVL1 (BioGRID) [PMID 19322201]; ELSPBP1 (BioGRID) [PMID 33961781]; ERLIN2 (IntAct/BioGRID) [PMID 26186194, 28514442, 33961781]; FUT3 (IntAct/BioGRID) [PMID 28514442, 33961781]; FUT9 (IntAct/BioGRID) [PMID 26186194, 28514442, 33961781]; GGH (BioGRID) [PMID 33961781]; GNS (IntAct/BioGRID) [PMID 28514442, 33961781]; GPIHBP1 (BioGRID) [PMID 33961781]; GSK3B (IntAct/BioGRID) [PMID 21900206].
FKBP14 interacts with GXYLT1 (IntAct/BioGRID) [PMID 28514442, 33961781]; H4C1 (IntAct/BioGRID) [PMID 19862764]; H4C11 (IntAct/BioGRID) [PMID 19862764]; H4C12 (IntAct/BioGRID) [PMID 19862764]; H4C13 (IntAct/BioGRID) [PMID 19862764]; H4C14 (IntAct/BioGRID) [PMID 19862764]; H4C15 (IntAct/BioGRID) [PMID 19862764]; H4C16 (IntAct/BioGRID) [PMID 19862764]; H4C2 (IntAct/BioGRID) [PMID 19862764]; H4C3 (IntAct/BioGRID) [PMID 19862764]; H4C4 (IntAct/BioGRID) [PMID 19862764]; H4C5 (IntAct/BioGRID) [PMID 19862764]; H4C6 (IntAct/BioGRID) [PMID 19862764]; H4C8 (IntAct/BioGRID) [PMID 19862764]; H4C9 (IntAct/BioGRID) [PMID 19862764]; HFE (BioGRID) [PMID 33961781]; HNF1A (BIND) [PMID 14988562]; HNF4A (BIND) [PMID 14988562]; HPN (BioGRID) [PMID 33961781]; HSPA4L (BioGRID) [PMID 26344197]; IDS (IntAct/BioGRID) [PMID 26186194, 28514442, 33961781]; IL5RA (BioGRID) [PMID 33961781]; ITIH6 (BioGRID) [PMID 33961781]; JCHAIN (BioGRID) [PMID 33961781]; LACRT (BioGRID) [PMID 33961781].
FKBP14 interacts with LCN1 (BioGRID) [PMID 33961781]; LCN6 (BioGRID) [PMID 33961781]; LCN9 (BioGRID) [PMID 33961781]; LCP1 (BioGRID) [PMID 26344197]; LMAN1L (BioGRID) [PMID 33961781]; LRRC59 (BioGRID) [PMID 34079125]; LTF (BioGRID) [PMID 33961781]; LYZ (BioGRID) [PMID 33961781]; LYZL2 (IntAct/BioGRID) [PMID 28514442, 33961781]; LYZL6 (BioGRID) [PMID 33961781]; MSLN (BioGRID) [PMID 33961781]; MUC5AC (BioGRID) [PMID 33961781]; OPRPN (BioGRID) [PMID 33961781]; PIGR (BioGRID) [PMID 33961781]; PLA2G5 (BioGRID) [PMID 33961781]; PLS1 (BioGRID) [PMID 26344197]; PLS3 (BioGRID) [PMID 26344197]; POLR2E (IntAct/BioGRID) [PMID 21900206]; POMGNT2 (IntAct/BioGRID) [PMID 28514442, 33961781]; PPA2 (BioGRID) [PMID 26344197]; PPIA (BioGRID) [PMID 33961781]; PPIB (BioGRID) [PMID 33961781]; PRR4 (BioGRID) [PMID 33961781]; PRSS21 (BioGRID) [PMID 33961781]; PRSS50 (IntAct/BioGRID) [PMID 26186194, 28514442, 33961781].
FKBP14 interacts with PSMD10 (BioGRID) [PMID 33961781]; S1PR2 (IntAct/BioGRID) [PMID 28514442, 33961781]; SCGB2A1 (BioGRID) [PMID 33961781]; SCGB2A2 (BioGRID) [PMID 33961781]; SEMG1 (BioGRID) [PMID 33961781]; SEMG2 (BioGRID) [PMID 33961781]; SERPINA4 (IntAct/BioGRID) [PMID 26186194, 28514442, 33961781]; SPACA3 (IntAct/BioGRID) [PMID 28514442, 33961781]; ST3GAL2 (IntAct/BioGRID) [PMID 28514442, 33961781]; ST8SIA5 (BioGRID) [PMID 33961781]; SUN2 (IntAct/BioGRID) [PMID 28514442, 33961781]; TGOLN2 (BioGRID) [PMID 35696571]; TLR10 (BioGRID) [PMID 33961781]; TMEM237 (IntAct/BioGRID) [PMID 32296183]; TMPRSS13 (BioGRID) [PMID 33961781]; TNFSF13 (BioGRID) [PMID 33961781]; TRHDE (IntAct/BioGRID) [PMID 28514442, 33961781]; TSHB (IntAct/BioGRID) [PMID 28514442, 33961781]; VNN2 (IntAct/BioGRID) [PMID 28514442, 33961781]; XRCC1 (BioGRID) [PMID 33961781]; ZG16B (BioGRID) [PMID 33961781].